Organism: Homo sapiens
Source: Enrichr library ARCHS4 IDG Coexp
Set type: genes whose expression correlates most with the named gene across public RNA-seq samples
Resource: http://amp.pharm.mssm.edu/archs4

Genes (299):
ABAT ABI2 AC073065.3 AC079753.4 AC111200.2 AC156455.2 ACSL6 ADAMTS4 ADAMTSL3 ADGRL1 ADGRL3 AGBL4 AL354828.2 ANKRD13B ANKS1B AP1M1 AP4S1 APBA2 APC2 APLP1 ARHGAP33 ARHGEF9 ARK2C ARL10 ARNT2
ASTN1 ATCAY ATP1A4 ATP1B2 AUTS2 B3GAT1 B4GALNT4 BBS5 BCLAF3 BOC BRSK2 BTBD7P1 C14orf132 C2orf81 CA5A CACNA1A CACNG7 CADM4 CBFA2T2 CCDC30 CCDC38 CCNB3P1 CCT6B CDH4 CECR2
CELF3 CELF5 CELSR3 CENPV CFAP92 CFAP97D1 CHRNA7 CLIP3 CNIH2 CNTFR CORIN CPT1C CRMP1 CSTPP1 CTC-281F24.3 CTNNA2 CTNND2 DCHS1 DCLK1 DCLK2 DCTN3 DISP2 DPF1 DPY19L3 DPYSL3
DPYSL4 DPYSL5 DRAXIN DRC5 DRC8 EBF3 EFS ELAVL3 ELAVL4 EPB41L1 EPHB2 FAM131B FAM171A2 FAM181B FEZ1 FRMPD3 FRRS1L FZD3 GALNT16 GALR1 GAREM2 GATAD1 GDAP1L1 GFOD2 GLRA2
GNAO1 GNAZ GNRHR2 GPALPP1 GPC2 GPR137C GPRIN1 GRIK5 GRK4 GRM2 GTF2IP1 HCAR1 HERC2P5 HERC2P8 HNRNPA1P54 HSD17B7P2 IFT22 IFT80 IGLON5 INA INSYN1 JAKMIP2 JAM2 JPH4 KALRN
KCNG4 KCNQ2 KCTD19 KIAA1958 KIF1B KIF21B KIF3A KIF3C KIF5C KIR3DX1 L3MBTL1 LASP1NB LINC02210 LINGO1 LRRC49 LRRC4B LSAMP LUC7L MAB21L3 MAGED4 MAGED4B MAP1B MAP2 MAP3K13 MAP6
MAPK10 MAPT MARCKSL1 MAS1 MAST1 MATCAP1 MCF2L2 METTL2B MEX3A MGAT4C MIR9-1HG MTCL2 MYEF2 MYT1 NACAD NAP1L5 NAV1 NCAN NDN NEDD4 NFASC NKAIN4 NLGN2 NLGN3 NOVA1
NPAS3 NREP NRXN2 NSG2 NTRK3 NUGGC NYAP1 OPHN1 OR7E94P ORC4 PAAF1 PAK3 PAK5 PALM PBX1 PCDHA10 PCDHA4 PCDHA9 PCDHGA6 PGBD5 PGM5P2 PHF21B PIANP PKD1L2 PLXNA3
POU3F2 POU3F3 POU3F4 PPEF1 PPIAL4G PRR36 PRRT2 PTPRD PTPRS RFX3 RGMA RGS12 RHBDL3 RILPL1 RIPPLY3 RND2 RNFT2 RP1-164F3.8 RP11-111M22.2 RP11-307A17.2 RP11-34P1.1 RP11-382A20.3 RP11-651P23.2 RP3-403A15.5 RP5-1000K24.2
RP5-878I13.1 RPAIN RPS6KA5 SBK1 SCD5 SCN3B SDC3 SEMA5B SEPTIN3 SEPTIN7P2 SHISA9 SLC22A17 SLC35E3 SLC4A5 SLC60A1 SLC9A4 SLIT1 SLITRK5 SOX1 SOX2 SPINK9 SRCIN1 SRGAP3 SSTR2 STARD9
STMN2 STMN3 STMN4 STOX2 SV2A SYT11 SYT14 TENM4 TLCD3B TMEM108 TMEM145 TMEM178B TMEM78 TMEM8B TRIM67 TRIM73 TSLIG3C TSPAN11 TTBK1 TTC28 TTC3 TTC7B TUBA1A TUBB2B TYRO3
VANGL2 WASF3 WDR17 XKR4 XKR9 ZBTB8B ZDHHC15 ZDHHC8BP ZFHX2 ZIC1 ZKSCAN3 ZNF26 ZNF284 ZNF320 ZNF445 ZNF462 ZNF532 ZNF665 ZNF70 ZNF713 ZNF793 ZNF8 ZNF844 ZSCAN18

Gene list: GPR173 IDG GPCR ARCHS4 coexpression
